Organism: Homo sapiens
Source: Enrichr library Rare Diseases AutoRIF ARCHS4 Predictions
Set type: genes associated with a disease
Resource: https://amp.pharm.mssm.edu/geneshot/

Genes (200):
AARS1, ACIN1, AHCY, ALYREF, ANAPC1, ANAPC2, ANKRD52, AP3D1, ARF3, ARHGAP11A, ATAD2, ATAD3A, ATXN2L, ATXN7L3, BLTP2, BUB1B, CAD, CALR, CARM1, CCAR2, CCNA2, CCT3, CCT7, CDC42BPB, CDCA5,
CHD4, CHERP, CKAP5, CLPTM1, CLTC, CLUH, CNOT1, CSE1L, DAZAP1, DDB1, DDX42, DDX54, DHX37, DHX9, E2F1, EEF2, EIF3A, EIF3B, EIF3C, EIF4G1, EIF4H, ESPL1, ETF1, FAM168B, FANCI,
FBXL19, FKBP4, FOXM1, FUBP3, GANAB, GATAD2A, GCN1, GTF3C1, HCFC1, HDGF, HDLBP, HEATR1, HIRA, HNRNPA3, HNRNPAB, HNRNPF, HNRNPL, HNRNPU, HNRNPUL1, HSPA9, HSPD1, HTT, HUWE1, HYOU1, ICMT,
ILF3, INCENP, INTS1, IPO4, IPO5, IPO7, KDM5C, KHSRP, KIFC1, KLC2, KPNB1, LARP1, LMNB1, LMNB2, LONP1, LRPPRC, LRRC59, MCM2, MCM3, MCM4, MCM5, MCM7, MINK1, MKI67, MLEC,
MOGS, MTHFD1, MTOR, MYBBP1A, MYBL2, NACC1, NCAPD2, NCAPD3, NCAPG2, NCOR2, NELFB, NEURL4, NOC2L, NOMO1, NOP14, NOP9, NSD2, NUP153, NUP188, NUP205, PARP1, PCNX3, PES1, PHRF1, PKM,
POLD1, POLE, POLR2A, POM121, PPM1G, PPP5C, PRC1, PRKDC, PRPF19, PRPF8, PRRC2A, PSMD3, PTBP1, PTPA, PTPN11, RACGAP1, RAD23B, RANGAP1, RCC1, RCC2, RFWD3, RPTOR, RRP1B, SART1, SBF1,
SCAF1, SCRIB, SEC16A, SEC61A1, SENP3, SERBP1, SETD1A, SF3B3, SLC39A7, SLC4A2, SLC7A1, SMC4, SMG5, SMPD4, SND1, SNRNP200, SPAG5, SPINDOC, SRCAP, SREBF2, SRRT, SRSF1, SSRP1, STIP1, SUPT6H,
SYMPK, TAF15, TAOK2, TFDP1, THOP1, TICRR, TMPO, TNPO2, TPX2, TRAF7, TRAP1, TRIM28, TRRAP, U2AF2, UBR4, UBTF, UPF1, USP5, VARS1, WDR5, XPO1, XPOT, YBX1, ZC3H7B, ZDHHC5

Set: Spinocerebellar ataxia
